Organism: Homo sapiens
Source: miEAA, GO Annotations mature

microRNAs (3):
- hsa-miR-138-5p
- hsa-miR-9-5p
- hsa-miR-675-5p

microRNA set: negative regulation of osteoblast proliferation (GO:0033689)
